LINC02860
Homo sapiens, Enrichr library lncHUB lncRNA Co-Expression

Set type: genes whose expression correlates most with the named gene across public RNA-seq samples
Resource: https://amp.pharm.mssm.edu/lnchub/

Genes (100):
SUMO4, SPDYE8, BTBD18, DOCK2, TMEM97, NPIPB5, P2RX1, GCNT7, RASGRP4, ZNF852, CLEC12B, SPDYE21, EVI2B, EBLN2, CCDC200, GAPT, ZPR1, NPIPB9, POU5F2, TIFAB, CNTRL, IRGM, CEP152, POLG2, BEAN1,
RSKR, CD300LB, PRKCB, NPIPB2, WDFY2, AGO4, ANKRD36B, ATAD5, ZNF808, CRLF3, CD33, SPDYE9, LYST, NUTM2G, TASL, USP15, NKTR, GAB3, PARVG, RSPO4, S100Z, LRRC37A, ARL17A, ZNF333, SLC7A6,
TAS2R20, RUNX2, MMP11, TET2, SPDYE5, ARRDC5, ATP8B4, ATG16L2, KRTAP22-2, TSSK4, FOXR2, TAS2R43, SYNE3, ZNF207, C11orf65, DOCK8, NPIPB8, TAS2R46, SYK, ISM1, ZNF66, NCKAP1L, ADGRE2, C6orf163, DNHD1,
SPDYE16, CLEC12A, PLPPR4, ZEB2, CDK15, SPDYE2B, FLT3, DDHD1, SPDYE1, MYO1F, ANKRD44, HSFY2, ZNF26, TWIST1, HSFY1, NAIP, IKZF1, RNASE2, MIS18BP1, MPHOSPH9, DCANP1, SPDYE2, SPDYE6, AGO3, HSPBAP1
